Organism: Homo sapiens
Source: ChEA3 tissue library, breast
Content: genes co-expressed with the factor in samples of this tissue

Co-expressed genes (300):
CH17-248H7.3, OR1L8, ART3, COL9A1, PDX1, IGHVII-30-1, CLEC4F, RP11-613H2.1, OR9G9, REG3A, GS1-388B5.5, RPL7P43, AC092568.1, AZIN2, OR2G2, POU5F1P2, CEACAMP3, SNRPCP18, SHROOM2P1, RP11-89M20.1, RP11-85L21.5, TSPY11P, AP000350.7, RP11-359P18.8, LRRC14,
IPPKP1, DUX4L12, DNAJC19P2, AC006499.3, GEMIN2P1, TRMT112P7, TBC1D3P6, VGLL2, OR7G1, RP11-357G3.1, EEF1DP8, GGN, SLC47A1P1, NHLH1, RP11-64C12.9, ASCL5, RP11-260A9.1, RFKP1, PIK3R5, KRTAP23-1, RP11-31H15.2, CSTP1, OR2W5, AHCYP4, OR6C3,
RP11-368M16.5, H2ACP1, SPATA3, RP11-453D16.1, SRIP1, OR13C6P, SALL4P5, ZFYVE9P2, COX11P1, PRLHR, RP11-468E2.6, FMO8P, RPS12P27, RP5-1025A1.2, RP11-5P18.11, THAP7, SPHKAP, RP11-34H11.3, ABT1P1, SAPCD2P2, BUB1P1, IGHVII-31-1, CDK2AP2P2, MARK2P14, CRIPTOP7,
MAF, AP000457.2, SNX18P27, ITGB7, GS1-388B5.4, NPFF, GPR137C, CCKAR, OR1M4P, IGLV3-30, RP11-332G1.1, RP11-793H13.10, ABCF2P2, MTCO2P24, SCMH1, OR10G3, Z95114.7, RP11-379K17.2, UBA52P5, TMEM247, RP11-314A15.2, RP11-200A13.3, RP4-657M3.2, RP11-340I6.4, HAND1,
CTD-2509G16.1, RP11-261B23.1, MTND1P26, RP11-59K5.1, RP11-218C23.1, H2AZP1, PAWRP1, TRBVB, CHCHD2P8, AC104073.1, TNP1, RP11-326L9.2, TREHP1, OR5M12P, UBQLN4P1, NIP7P1, IGLCOR22-2, EEF1GP7, OR2S1P, RP5-879K22.1, OLIG1, Z84721.4, RP11-876N24.1, RSPO3, BUB1B-PAK6,
SPMIP10, RPS2P28, RP11-73M18.11, RP11-438F14.10, PCDHA2, GJD3, ENTR1P2, HCRTR1, OR2G6, WI2-2334D6.1, SLC22A2, OR7E21P, RP11-812E19.5, RP11-529J17.1, OR2B3, RP11-467D10.2, HIRAP1, HTR6, RP1-31B8.1, GRID2, RP11-123G9.1, MYBBP1A, OR2T12, IFNWP2, MTND1P17,
KLK1, CICP18, FRMD1, AC007967.2, SLC25A51P1, AC090018.1, MTCO1P51, CIMAP2, ANKRD54P1, RP11-707O23.5, OR2W4P, DND1P1, RP11-670N15.2, MYH7, CTF1, NIPA2P5, CROCCP1, RP11-74M13.6, ST6GALNAC2P1, SMARCD1, CAP1P2, CAPNS1P1, CCR9, CDRT15P1, DEFB119,
SPATA31D2P, RP11-467H10.1, AC099799.1, RP11-677O4.4, OXGR1, AC104389.32, RP11-488I4.2, PEX16, DUX4L13, NUDT3, SLC35G4, KLHL18, ATP6V1G1P3, TUBA3GP, DUX4, ANHX, CSHL1, OR52J1P, SLC20A1P1, SYNE3, GLULP6, FAM182B, MLC1, RP5-837I24.1, RHBDL3,
TRAV37, ITLN2, SLC6A21P, USP17L10, DAZAP2P1, OR8J3, MAST4, RP11-259G18.1, KLF15, MTND2P4, ZDHHC19, GUCY2F, LL0XNC01-116E7.1, XXBAC-BPG111L9.8, RP11-764I5.1, CHRNA6, RP11-471N19.1, BTG1P1, RPL7AP65, CTBP2P6, ANKRD30BP3, RP5-1119A7.11, BCRP4, RP5-1121H13.1, RP11-613F7.1,
OGFOD2, RP11-3M1.3, RBM17P2, PLEKHJ1, LUC7L, VDAC2P3, ZNF585A, RP11-536C10.12, IFT70A, RP11-289I10.3, THRAP3P1, GHRHR, KATNBL1P1, AC018641.7, KLHL22, E2F3P2, KCNA2, RP3-407E4.4, RP11-368M16.9, POM121L14P, ELFN1, SAPCD2P4, DRC2, RP11-224O19.4, AC010086.1,
AC005014.5, NIFKP9, RP11-123N4.4, CCL3P1, CLEC4M, OR4G1P, MTND4P1, NDUFB9P3, PCDHA8, REG3G, PGAM1P2, HMGN2P35, RP11-367O10.1, RP5-964H19.4, NUP210P2, CHCHD2P4, RP5-1136G13.1, C5orf52, RP1-225L15.1, STX1B, RP11-286N22.8, RP1-172N19.4, KCNIP3, RP11-958J22.2, SGCZ,
PCDHA9, RP11-93I21.2, AC004069.1, IQCF5, RP11-22N12.2, PCDHA12, RP11-385N17.3, NKX1-2, RP11-12A20.7, OTOP1, RPL35AP19, MTND4P28, RP1-28C20.1, RP1-137F1.3, NPM1P2, ZNF513, NMRK2, AJ239321.3, CH507-236L23.2, CH507-338C24.2, MPZ, IRAG1, MUL1, EVX1, THEMIS3P

Transcription factor: FIGLA (folliculogenesis specific bHLH transcription factor)
